Compound: SCH-527123
Species: Homo sapiens
Database: DSigDB
Evidence: ChEMBL activity

Targets (1):
- CXCR2 (C-X-C motif chemokine receptor 2)
